Organism: Homo sapiens
Source: miEAA, NPInter mature

microRNAs (1):
hsa-miR-488-3p

microRNA set: RAD51B
